Organism: Homo sapiens
Source: MSigDB 2026.2.Hs, GO biological process

Members (56):
- ABCA12 (ATP binding cassette subfamily A member 12)
- ABCC8 (ATP binding cassette subfamily C member 8)
- ADCY5 (adenylate cyclase 5)
- ADCY8 (adenylate cyclase 8)
- ADRA2A (adrenoceptor alpha 2A)
- ALDOA (aldolase, fructose-bisphosphate A)
- ARRB1 (arrestin beta 1)
- BAIAP3 (BAI1 associated protein 3)
- BRSK2 (BR serine/threonine kinase 2)
- C2CD2L (C2CD2 like)
- CACNA2D1 (calcium voltage-gated channel auxiliary subunit alpha2delta 1)
- CACNG4 (calcium voltage-gated channel auxiliary subunit gamma 4)
- CAMP (cathelicidin antimicrobial peptide)
- CARTPT (CART prepropeptide)
- CDK16 (cyclin dependent kinase 16)
- DYNLL1 (dynein light chain LC8-type 1)
- EFNA5 (ephrin A5)
- EPHA5 (EPH receptor A5)
- FOXA2 (forkhead box A2)
- GCG (glucagon)
- GHRL (ghrelin and obestatin prepropeptide)
- GNAS (GNAS complex locus)
- GPLD1 (glycosylphosphatidylinositol specific phospholipase D1)
- GPRC6A (G protein-coupled receptor class C group 6 member A)
- HLA-DRB1 (major histocompatibility complex, class II, DR beta 1)
- JAGN1 (jagunal vesicle mediated transporter 1)
- KCNK16 (potassium two pore domain channel subfamily K member 16)
- KLF7 (KLF transcription factor 7)
- MLXIPL (MLX interacting protein like)
- MRGPRE (MAS related GPR family member E)
- NADK (NAD kinase)
- NMU (neuromedin U)
- NR1D1 (nuclear receptor subfamily 1 group D member 1)
- NR1H4 (nuclear receptor subfamily 1 group H member 4)
- OSBP (oxysterol binding protein)
- OXCT1 (3-oxoacid CoA-transferase 1)
- PDE8B (phosphodiesterase 8B)
- PIM3 (Pim-3 proto-oncogene, serine/threonine kinase)
- PLA2G6 (phospholipase A2 group VI)
- PPARD (peroxisome proliferator activated receptor delta)
- PPP3CB (protein phosphatase 3 catalytic subunit beta)
- PRKN (parkin RBR E3 ubiquitin protein ligase)
- RAC1 (Rac family small GTPase 1)
- RFX6 (regulatory factor X6)
- SLC2A2 (solute carrier family 2 member 2)
- SLC9B2 (solute carrier family 9 member B2)
- SRI (sorcin)
- STX4 (syntaxin 4)
- STXBP4 (syntaxin binding protein 4)
- SYBU (syntabulin)
- TRPA1 (transient receptor potential cation channel subfamily A member 1)
- TRPM4 (transient receptor potential cation channel subfamily M member 4)
- TRPM5 (transient receptor potential cation channel subfamily M member 5)
- TUNAR (transmembrane neural differentiation associated intracellular calcium regulator)
- UCP2 (uncoupling protein 2)
- ZBED6 (zinc finger BED-type containing 6)

Set: GOBP_REGULATION_OF_INSULIN_SECRETION_INVOLVED_IN_CELLULAR_RESPONSE_TO_GLUCOSE_STIMULUS
regulation of insulin secretion involved in cellular response to glucose stimulus
Exact source: GO:0061178
